Phenotype: delayed fertilization
Species: Mus musculus
Database: Mouse Genome Informatics, Mammalian Phenotype annotations of single-gene genotypes
Description: a lag in the normal time of onset of the process beginning with penetration of the secondary oocyte by the spermatozoon and completed by fusion of the male and female pronuclei
Identifier: MP:0005411
Parent terms: is a abnormal fertilization

Genes whose perturbation gives this phenotype (5):
- Acr (acrosin prepropeptide): Acr<tm1Wen>/Acr<tm1Wen> PMID:9041140; Acr<tm1Tba>/Acr<tm1Tba> PMID:7989357
- Acrbp (proacrosin binding protein): Acrbp<tm1Wen>/Acrbp<tm1Wen> PMID:11994540
- Dkkl1 (dickkopf-like 1): Dkkl1<tm1.1Mldp>/Dkkl1<tm1.1Mldp> PMID:19596312
- Spesp1 (sperm equatorial segment protein 1): Spesp1<tm1Osb>/Spesp1<tm1Osb> PMID:20375058
- Zpbp2 (zona pellucida binding protein 2): Zpbp2<tm1Zuk>/Zpbp2<tm1Zuk> PMID:17664285
